GO term: interleukin-23 receptor activity
Species: Homo sapiens
Database: Gene Ontology annotations
Description: Combining with interleukin-23 and transmitting the signal from one side of the membrane to the other to initiate a change in cell activity.
Identifier: GO:0042020
Synonyms: IL-23 receptor activity; IL-23R
Parent terms: is a cytokine receptor activity
Aspect: molecular function
Evidence codes: IDA direct assay

Genes annotated directly (2):
- IL12RB1 (interleukin 12 receptor subunit beta 1): contributes to, IDA PMID:12023369
- IL23R (interleukin 23 receptor): contributes to, IDA PMID:12023369

Complexes and other annotated entities (1):
- Interleukin-23 receptor-ligand complex: enables, IDA PMID:12023369
